Organism: Homo sapiens
Source: ChEA3 tissue library, ovary
Content: genes co-expressed with the factor in samples of this tissue

Co-expressed genes (300):
GSX2, CDCA3, AC006328.1, AC012005.2, HIGD1C, THAP12P2, RP11-310H4.6, RPL5P18, RP11-42O15.2, RP3-415N12.1, AL121657.4, ZNF736P8Y, CTA-415G2.2, HNRNPA1P73, RP11-18B3.3, RP11-5A11.2, AC005776.1, MTND1P34, POLR3C, NPM1P28, OR7E117P, RP13-93L13.1, RP11-2G17.1, SETP11, FAM133CP,
BTBD10P2, RP11-332O19.2, COX6CP8, RP11-317B7.2, RP11-204E4.4, RPL21P32, MTCO3P17, ETF1P1, RPL12P14, CCDC30, CTAGE11P, BNIP3P29, RP11-107K17.2, FARSBP1, SETP22, AC023128.2, MPHOSPH8, AC092106.1, TERF1P1, MTND2P40, HNRNPA1P11, PPATP1, GPX1P2, AC138517.6, RAB41,
IL6STP1, RP11-481A20.10, OR4A14P, ZFP30, HNRNPKP3, AGGF1P3, RP11-484D2.3, HORMAD1, RP11-102M11.1, RP11-257I8.1, ETV3L, HNRNPA1P36, RP11-359H18.2, CBX3P5, RP11-1217F2.9, HNRNPCP8, RPL31P7, AC139103.1, CTD-2083E4.5, RP11-365O16.5, HNRNPA1P37, RPL31P58, RP3-405J10.5, RP11-302F12.2, RP11-744D14.1,
AC124914.3, AC105402.2, CNOT6LP1, HNRNPA1P13, AC126544.4, RPS10P3, RP11-1074O12.1, KRABD2, CPLANE1, MTND4P13, IL33R, SEPTIN14P12, RP6-24A23.6, MTA3, RP11-382H24.2, AC007326.9, ZNF849P, RPL12P4, TLK1P1, AC009963.6, RPL21P129, PLEKHA4, RP11-365D23.4, NTSR2, RP11-478B9.3,
DUTP2, RP11-616M17.1, RP11-252O18.3, LSMEM1, DCAF13P3, RPL17P26, GMEB1, ERMN, SCG3, TAS2R19, RP11-22B10.3, RP11-193I22.2, UBTFL9, SEL1L2, SETP3, AP000866.1, RPL17P20, CDK20, SETP20, RP11-673D15.8, HNRNPDP1, KRTAP4-1, CYP3A7-CYP3A51P, RPS13P2, IMMP1LP1,
SLC9A7, RPL5P17, IKZF3, RPL21P127, B3GAT2, ZNF507, KIF5B, TAS2R63P, RPS3AP39, AGGF1P2, CTAGE16P, RPS3AP46, HNRNPA1P43, DYNLT2, DORIP1, RP11-474L11.5, RP11-531F16.3, SETP14, H2BW2, HSPA8P18, NF1P12, HNRNPA1P12, CTC-463N11.1, CALM2P4, AC004019.10,
RP11-9D8.1, PDCL3P4, RP11-927P21.5, HSPA8P11, MTND4LP5, RP11-56B16.2, CUL4AP1, NDUFB9P2, SLC25A52, RPS4XP1, UBE2V1P2, RP11-729L2.2, E2F6P4, NOTCH2NLA, USP9YP21, SETP5, SLC16A6P1, U91328.2, PRCD, RP11-58A17.2, HSP90B3P, AC079248.1, FZD4, RHOXF2B, PFN1P2,
NPM1P48, RP11-557F20.2, OPRD1, LDHBP2, TYW3, HOXD10, KRT8P22, LHFPL5, RAB39A, KIAA1143, RP4-714D9.4, RPL12P17, ZNF429, SETP21, RP11-446E9.1, CTD-2542C24.14, FSD2, LGI2, RNF144A, NDE1, RAB13, OCLM, HNRNPA1P52, ANGEL2, HSPA14,
VN1R81P, HNRNPA3P8, KCNK2, GPR171, HNRNPA1P15, TOMM20L, OR7E33P, ARF1P2, NKAPP1, HAUS6P1, SETSIP, MED6, RPL9P25, HMGB3P15, THAP12P3, RP11-561N12.2, RPL12P33, RP11-673D15.9, CCDC13, RP11-39C10.1, CSNK2A3, KRT8P9, RP11-206F17.2, RMI1, RP11-382N13.1,
MTND6P4, RP11-47I22.4, RPS15AP10, ZCCHC9, PARP15, ZNF44, EIF2S2P2, ZNF37A, RPS4XP13, C9orf152, RP11-430L17.1, ADAP1, BAZ2B, OTUD3, CEP44, TAS2R15P, TBC1D12, DFFBP1, AC110615.1, RPS4XP17, RPS7P3, PSMD10P1, PNMA5, LRR1, ZNF285,
TMX2P1, ZNF85, ZNF682, TSNAX-DISC1, EEF1A1P31, RP1-190J20.2, MRPS14, DDX27, SPP2, ANKRD12, RP11-1217F2.22, RPL12P15, ZUP1, USP46, NPM1P24, INSM2, IKZF2, ANKRD62P1, ICE2, RP11-724O16.1, PIK3CG, RP11-114G11.3, COA1, SRD5A1, CASP8AP2,
SHISA9, RP11-50D9.1, BRCC3, RPL7P14, PPIEL, FBXL2, FAM186A, HDAC2, RP5-928E24.4, PIGB, IGSF5, DDX3Y, FABP5P3, RP11-490K7.1, RP11-64B16.2, ZNF699, RBM4B, RP11-401L13.4, TYRO3, ERLEC1P1, RHOXF2, THAP9, CASP6, RP11-456P18.2, TRAPPC3L

Transcription factor: VSX2 (visual system homeobox 2)
